Fetal Diseases
Homo sapiens, Harmonizome dataset CTD Gene-Disease Associations

Link: http://ctdbase.org/detail.go?type=disease&acc=MESH:D005315
Set type: disease
Association: gene-disease associations by manual literature curation
Measurement: association by literature curation

Genes (266):
CHUK, PRSS8, IL6, CASP3, FOS, TNF, IFNG, BCL2, NPPA, VEGFA, CAT, IL1B, MAPK3, MAPK1, NR3C1, SLC22A2, MYH7, TP53, FOSB, CCL2, REN, BCL2L1, FAS, JUN, IL10,
AGT, PTGS2, NPY, CASP8, KLF4, SLC22A1, RELA, EGR1, PARP1, EDN1, BDNF, CYP2C9, AKT1, NOS3, NOS2, BAX, NPPB, GJA1, CYP3A4, MAPK8, CDKN1B, CYP1A1, CXCL8, DUSP1, STAT5B,
BID, PCNA, ROCK2, PRL, IL1A, IL2, GFAP, IGF1, DDIT3, POMC, SLC3A2, CASP9, ALB, YWHAE, HSPA8, TGFB1, JUNB, PLA2G4A, FGF2, ASNS, NFKB1, GAL, CCND3, CCND1, EDNRB,
SOD1, PLCG1, GSTM1, CXCL10, NPR1, GSTP1, XBP1, ICAM1, TRIB3, STAT3, ABCB1, GAP43, NR3C2, NFE2L2, TIMP2, SLC22A5, ATP1A1, CDK5, MAPK14, AIFM1, TNFRSF10B, MMP9, CDKN1A, COX5A, ABCC1,
NR4A1, PPARG, ATP1A2, ADRB2, IL4, NR4A2, GUCY1B1, GNAS, BAG1, AVP, NGF, TJP1, GAMT, SULT1A1, NR2F2, CYP2C19, CALR, ATP2A2, TNFAIP3, SOD2, COL1A1, MYC, PTK2, RHOA, VCAM1,
KCNH2, ADM, MYH6, SCD, SYP, HMOX1, CYCS, HPRT1, ESR1, CFLAR, CRH, PER1, GRIK2, ANGPTL4, TH, HSPA1A, CDH1, TAC1, ADCY9, RGS4, ANXA4, ABCC6, PTGS1, CYP1A2, CYP2B6,
NUPR1, F3, EIF4E, CCND2, GCLM, SLC22A7, IGFBP4, MPO, HMGCS1, GDNF, ACTB, CSF2, CPT1A, EEF1A1, IGF1R, SCNN1A, UCHL1, NFKBIA, SCNN1B, HSP90AA1, ATP5F1D, INS, EGFR, MMP2, CRK,
S100A6, EPAS1, NOS1, NTRK2, E2F3, GSK3B, CREM, HLA-F, HSPD1, KDR, HLA-B, IFRD1, LSS, NRP1, RAMP2, EFNA2, SFTPC, GADD45A, OXT, TK1, RAMP1, CCN2, PDIA3, BAD, DHFR,
SQLE, HSPA5, CCNT1, APOE, TRAF2, SPARC, ABCC2, FASLG, PRPF18, NR1I2, TFRC, PDGFRB, SHH, CEBPB, ACTG2, TFDP1, XIAP, ELN, RGS2, CHRNA4, ASAH1, POSTN, MYOM1, DNAJA3, S100A8,
GEM, PRKCB, SERPINE1, ABCG2, BBC3, AMFR, CDK4, EYA2, KNG1, TNNI3, ANXA5, PPP1R12A, SMAD4, ACOT2, HSPB2, KMT2E, AGTR2, RRM2, EFNB3, NETO2, DUT, CCNA2, FAM234B, COL3A1, PPP1R15A,
GPX3, SLC9A1, SLC6A2, OPRM1, MAGED1, HSPA1B, DCAF8, TGFB2, BAK1, ACTA1, TXNRD1, PPP3CA, DRD2, EIF4EBP1, MAOA, EPHX1
